Organism: Homo sapiens
Source: Gene Ontology annotations
Aspect: biological process
Evidence codes: IBA biological aspect of ancestor; IDA direct assay; IEA electronic annotation; NAS non-traceable author statement; TAS traceable author statement

Genes annotated directly (7):
- DECR2 (2,4-dienoyl-CoA reductase 2): involved in, IDA PMID:11514237
- DEGS1 (delta 4-desaturase, sphingolipid 1): involved in, TAS PMID:9188692
- FADS1: acts upstream of or within, IDA PMID:10601301 | involved in, IDA PMID:10601301; TAS PMID:10601301; IEA
- FADS2: involved in, TAS PMID:9867867; IEA
- FADS3: involved in, NAS PMID:10860662; IEA
- SCD (stearoyl-CoA desaturase): involved in, IDA PMID:15907797; IDA PMID:18765284; IBA
- SCD5 (stearoyl-CoA desaturase 5): involved in, IDA PMID:15907797; IDA PMID:22745828; IBA

Genes annotated directly: involved in, IEA (8):
ELOVL1 ELOVL2 ELOVL3 ELOVL4 ELOVL5 ELOVL6 ELOVL7 FADS2B

Further genes annotated to more specific terms (23):
- AKR1C3 (aldo-keto reductase family 1 member C3)
- ALOX12 (arachidonate 12-lipoxygenase, 12S type)
- ALOX15 (arachidonate 15-lipoxygenase)
- ALOX15B (arachidonate 15-lipoxygenase type B)
- CBR1 (carbonyl reductase 1)
- CD74 (CD74 molecule)
- CTHRC1 (collagen triple helix repeat containing 1)
- DAGLB (diacylglycerol lipase beta)
- HPGDS (hematopoietic prostaglandin D synthase)
- MIF (macrophage migration inhibitory factor)
- PLA2G10 (phospholipase A2 group X)
- PLA2G4A (phospholipase A2 group IVA)
- PNPLA8 (patatin like domain 8, phospholipase A2)
- PRXL2B (peroxiredoxin like 2B)
- PTGDS (prostaglandin D2 synthase)
- PTGES (prostaglandin E synthase)
- PTGES2 (prostaglandin E synthase 2)
- PTGES3 (prostaglandin E synthase 3)
- PTGIS (prostaglandin I2 synthase)
- PTGS1 (prostaglandin-endoperoxide synthase 1)
- PTGS2 (prostaglandin-endoperoxide synthase 2)
- SIGMAR1 (sigma receptor chaperone 1)
- TBXAS1 (thromboxane A synthase 1)

GO term: unsaturated fatty acid biosynthetic process
The chemical reactions and pathways resulting in the formation of an unsaturated fatty acid, any fatty acid containing one or more double bonds between carbon atoms.
Identifier: GO:0006636
Synonyms: unsaturated fatty acid anabolism; unsaturated fatty acid biosynthesis; unsaturated fatty acid formation; unsaturated fatty acid synthesis
Parent terms: is a fatty acid biosynthetic process; is a unsaturated fatty acid metabolic process
Child terms with annotated genes: prostanoid biosynthetic process (20); lipoxin A4 biosynthetic process (3); lipoxin B4 biosynthetic process (1)
